Organism: Homo sapiens
Source: miEAA, GO Annotations indirect mature

microRNAs (140):
hsa-miR-1-3p, hsa-miR-101-3p, hsa-miR-103a-3p, hsa-miR-106b-5p, hsa-miR-107, hsa-miR-10a-5p, hsa-miR-10b-5p, hsa-miR-1197, hsa-miR-1207-3p, hsa-miR-122-5p, hsa-miR-1224-3p, hsa-miR-1224-5p, hsa-miR-122b-3p, hsa-miR-1273h-5p, hsa-miR-128-3p, hsa-miR-1293, hsa-miR-130b-3p, hsa-miR-1321, hsa-miR-133a-3p, hsa-miR-133b, hsa-miR-137-3p, hsa-miR-150-5p, hsa-miR-155-5p, hsa-miR-15b-5p, hsa-miR-16-5p,
hsa-miR-17-5p, hsa-miR-185-5p, hsa-miR-186-3p, hsa-miR-193a-3p, hsa-miR-193b-3p, hsa-miR-195-5p, hsa-miR-204-5p, hsa-miR-208a-5p, hsa-miR-208b-5p, hsa-miR-20a-3p, hsa-miR-20a-5p, hsa-miR-20b-5p, hsa-miR-21-3p, hsa-miR-211-5p, hsa-miR-2114-5p, hsa-miR-2116-3p, hsa-miR-216a-5p, hsa-miR-218-5p, hsa-miR-224-5p, hsa-miR-26b-5p, hsa-miR-29a-3p, hsa-miR-29b-3p, hsa-miR-29c-3p, hsa-miR-30b-3p, hsa-miR-30c-1-3p,
hsa-miR-30c-2-3p, hsa-miR-30c-5p, hsa-miR-3122, hsa-miR-3162-5p, hsa-miR-3163, hsa-miR-320a-3p, hsa-miR-323a-5p, hsa-miR-330-3p, hsa-miR-339-5p, hsa-miR-34a-5p, hsa-miR-34c-3p, hsa-miR-34c-5p, hsa-miR-3649, hsa-miR-3689a-3p, hsa-miR-3689b-3p, hsa-miR-3689c, hsa-miR-3691-3p, hsa-miR-374a-5p, hsa-miR-374b-5p, hsa-miR-375-3p, hsa-miR-383-3p, hsa-miR-3913-5p, hsa-miR-3914, hsa-miR-4286, hsa-miR-4300,
hsa-miR-4421, hsa-miR-4483, hsa-miR-4486, hsa-miR-450a-1-3p, hsa-miR-4649-5p, hsa-miR-4651, hsa-miR-4684-5p, hsa-miR-4710, hsa-miR-4713-5p, hsa-miR-4739, hsa-miR-4751, hsa-miR-4756-5p, hsa-miR-4761-5p, hsa-miR-4793-3p, hsa-miR-484, hsa-miR-5004-5p, hsa-miR-501-5p, hsa-miR-508-5p, hsa-miR-519d-3p, hsa-miR-532-3p, hsa-miR-541-3p, hsa-miR-548c-3p, hsa-miR-5591-5p, hsa-miR-5699-3p, hsa-miR-576-5p,
hsa-miR-593-3p, hsa-miR-608, hsa-miR-6090, hsa-miR-633, hsa-miR-6512-3p, hsa-miR-6513-5p, hsa-miR-654-5p, hsa-miR-661, hsa-miR-6720-5p, hsa-miR-6726-5p, hsa-miR-6729-5p, hsa-miR-6732-3p, hsa-miR-6760-5p, hsa-miR-6779-5p, hsa-miR-6780a-5p, hsa-miR-6788-5p, hsa-miR-6801-5p, hsa-miR-6814-5p, hsa-miR-6815-5p, hsa-miR-6818-3p, hsa-miR-6827-5p, hsa-miR-6832-3p, hsa-miR-6849-3p, hsa-miR-6865-5p, hsa-miR-6895-3p,
hsa-miR-7-5p, hsa-miR-7112-3p, hsa-miR-760, hsa-miR-766-3p, hsa-miR-7703, hsa-miR-7855-5p, hsa-miR-7977, hsa-miR-8055, hsa-miR-877-3p, hsa-miR-887-5p, hsa-miR-9-5p, hsa-miR-920, hsa-miR-93-3p, hsa-miR-93-5p, hsa-miR-939-3p

microRNA set: positive regulation of pinocytosis (GO:0048549)
